# lipase activator activity

Organism: Homo sapiens
Source: miEAA, miRPathDB GO Molecular function mature

microRNAs (6):
hsa-miR-618, hsa-miR-2117, hsa-miR-302a-3p, hsa-miR-6835-3p, hsa-miR-4261, hsa-miR-106a-5p
